# Nfe2l2 (nuclear factor, erythroid derived 2, like 2)

Organism: Mus musculus
Source: TransmiR v3, ChIP-seq

Level 1: binding at a predicted promoter (137):
mmu-let-7a-2, mmu-mir-100, mmu-mir-101c, mmu-mir-12180, mmu-mir-12184, mmu-mir-12187, mmu-mir-12188, mmu-mir-12191, mmu-mir-12195, mmu-mir-12196, mmu-mir-12197, mmu-mir-12201, mmu-mir-12206, mmu-mir-1249, mmu-mir-125b-1, mmu-mir-125b-2, mmu-mir-1271, mmu-mir-128-1, mmu-mir-129-2, mmu-mir-129b, mmu-mir-132, mmu-mir-135b, mmu-mir-138-2, mmu-mir-139, mmu-mir-1843a,
mmu-mir-185, mmu-mir-1893, mmu-mir-191, mmu-mir-1933, mmu-mir-1942, mmu-mir-1945, mmu-mir-1955, mmu-mir-1970c, mmu-mir-1982, mmu-mir-203, mmu-mir-204, mmu-mir-212, mmu-mir-219c, mmu-mir-23a, mmu-mir-24-2, mmu-mir-26b, mmu-mir-27a, mmu-mir-2861, mmu-mir-28a, mmu-mir-29a, mmu-mir-29b-1, mmu-mir-3073a, mmu-mir-3074-1, mmu-mir-3093, mmu-mir-3098,
mmu-mir-3100, mmu-mir-339, mmu-mir-342, mmu-mir-344d-1, mmu-mir-344d-2, mmu-mir-344i, mmu-mir-3473e, mmu-mir-34b, mmu-mir-34c, mmu-mir-350, mmu-mir-361, mmu-mir-378b, mmu-mir-378c, mmu-mir-3960, mmu-mir-425, mmu-mir-449a, mmu-mir-449b, mmu-mir-449c, mmu-mir-468, mmu-mir-486a, mmu-mir-491, mmu-mir-5104b, mmu-mir-5119, mmu-mir-5124a, mmu-mir-5128,
mmu-mir-544, mmu-mir-5615-1, mmu-mir-5620, mmu-mir-5627, mmu-mir-6236, mmu-mir-6341, mmu-mir-6360, mmu-mir-6374, mmu-mir-6390, mmu-mir-6391, mmu-mir-6404, mmu-mir-670, mmu-mir-682, mmu-mir-688, mmu-mir-6896, mmu-mir-6925, mmu-mir-6928, mmu-mir-6933, mmu-mir-6936, mmu-mir-695, mmu-mir-6951, mmu-mir-6963, mmu-mir-6982, mmu-mir-6994, mmu-mir-6996,
mmu-mir-6997, mmu-mir-701, mmu-mir-7011, mmu-mir-7015, mmu-mir-7017, mmu-mir-7038, mmu-mir-7040, mmu-mir-7053, mmu-mir-7057, mmu-mir-7065, mmu-mir-707, mmu-mir-7073, mmu-mir-7077, mmu-mir-7078, mmu-mir-7084, mmu-mir-7087, mmu-mir-713, mmu-mir-718, mmu-mir-719, mmu-mir-7212, mmu-mir-7214, mmu-mir-7220, mmu-mir-7227, mmu-mir-7232, mmu-mir-760,
mmu-mir-7653, mmu-mir-7655, mmu-mir-7671, mmu-mir-7678, mmu-mir-7688, mmu-mir-8095, mmu-mir-8110, mmu-mir-8111, mmu-mir-8120, mmu-mir-874, mmu-mir-9-1, mmu-mir-9769

Level 2: binding at a promoter supported by high-throughput data (124):
- mmu-mir-7028
- mmu-mir-7578
- mmu-mir-1938
- mmu-mir-423
- mmu-mir-6359
- mmu-mir-6946
- mmu-mir-6958
- mmu-mir-7117
- mmu-mir-1956
- mmu-mir-6992
- mmu-mir-1839
- mmu-mir-6986
- mmu-mir-6900
- mmu-mir-1948
- mmu-mir-29b-2
- mmu-mir-7026
- mmu-mir-190a
- mmu-mir-5709
- mmu-mir-3066
- mmu-mir-7046
- mmu-let-7f-2
- mmu-mir-7219
- mmu-mir-7008
- mmu-mir-5130
- mmu-mir-6942
- mmu-mir-1930
- mmu-mir-6947
- mmu-mir-6905
- mmu-mir-103-1
- mmu-mir-7116
- mmu-mir-98
- mmu-mir-7002
- mmu-mir-1929
- mmu-mir-8098
- mmu-mir-7037
- mmu-mir-5619
- mmu-mir-5122
- mmu-mir-6516
- mmu-mir-7090
- mmu-mir-3113
- mmu-mir-2139
- mmu-mir-32
- mmu-mir-671
- mmu-mir-6971
- mmu-mir-146a
- mmu-mir-8103
- mmu-mir-7661
- mmu-mir-6902
- mmu-mir-706
- mmu-mir-6407
- mmu-mir-6903
- mmu-mir-6967-2
- mmu-mir-331
- mmu-mir-22
- mmu-mir-6541
- mmu-mir-709
- mmu-mir-343
- mmu-mir-7029
- mmu-mir-186
- mmu-mir-1964
- mmu-mir-7068
- mmu-mir-6970
- mmu-mir-7674
- mmu-mir-877
- mmu-mir-1191b
- mmu-mir-151
- mmu-mir-6984
- mmu-mir-3473d
- mmu-mir-6955
- mmu-mir-7052
- mmu-mir-698
- mmu-mir-3084-1
- mmu-mir-7016
- mmu-mir-1894
- mmu-mir-7089
- mmu-mir-6897
- mmu-mir-6966
- mmu-mir-29c
- mmu-mir-3094
- mmu-mir-7225
- mmu-mir-3075
- mmu-mir-7069
- mmu-mir-6987
- mmu-mir-6371
- mmu-mir-664
- mmu-mir-700
- mmu-mir-301a
- mmu-mir-6907
- mmu-mir-5131
- mmu-mir-1958
- mmu-mir-7647
- mmu-mir-6418
- mmu-mir-7663
- mmu-mir-6913
- mmu-mir-3057
- mmu-mir-686
- mmu-mir-5132
- mmu-mir-7682
- mmu-mir-7067
- mmu-mir-6345
- mmu-mir-6911
- mmu-mir-21a
- mmu-mir-692-1
- mmu-mir-761
- mmu-mir-3473g
- mmu-mir-3068
- mmu-mir-7075
- mmu-mir-5121
- mmu-mir-7024
- mmu-mir-3091
- mmu-mir-5125
- mmu-mir-6979
- mmu-mir-697
- mmu-mir-7021
- mmu-mir-7054
- mmu-mir-7237
- mmu-mir-9-2
- mmu-mir-6967-1
- mmu-mir-5621
- mmu-mir-7019
- mmu-mir-3103
- mmu-mir-7079
- mmu-mir-207
- mmu-mir-6952
